# cellular response to mechanical stimulus (GO:0071260)

Organism: Rattus norvegicus
Source: miEAA, GO Annotations indirect mature

microRNAs (23):
- rno-miR-1-3p
- rno-miR-101a-3p
- rno-miR-124-3p
- rno-miR-145-5p
- rno-miR-146a-5p
- rno-miR-150-5p
- rno-miR-16-5p
- rno-miR-181c-5p
- rno-miR-199a-5p
- rno-miR-200a-3p
- rno-miR-203a-3p
- rno-miR-206-3p
- rno-miR-208a-3p
- rno-miR-223-3p
- rno-miR-27a-3p
- rno-miR-29a-3p
- rno-miR-29b-3p
- rno-miR-320-3p
- rno-miR-350
- rno-miR-378a-3p
- rno-miR-433-3p
- rno-miR-499-5p
- rno-miR-9a-5p
